# arachidonate 8,9-epoxygenase activity

Organism: Homo sapiens
Source: Gene Ontology annotations
Aspect: molecular function
Evidence codes: IEA electronic annotation

Catalysis of an NADPH- and oxygen-dependent reaction that converts arachidonic acid to cis-8,9-epoxyeicosatrienoic acid.

Genes annotated directly: enables, IEA (6):
CYP2J2, CYP2C19, CYP1B1, CYP2C9, CYP1A1, CYP2D6

Identifier: GO:0106302
Synonyms: arachidonic acid 8,9-epoxygenase activity
Parent terms: is a arachidonate epoxygenase activity
